Organism: Xenopus laevis
Source: Alliance of Genome Resources disease annotations
Evidence codes: IEA electronic annotation

Associated genes (2):
- sdhd.L (succinate dehydrogenase complex subunit D, integral membrane protein L homeolog): implicated via orthology, IEA based on SDHD (Hsa)
- sdhd.S (succinate dehydrogenase complex subunit D, integral membrane protein S homeolog): implicated via orthology, IEA based on SDHD (Hsa)

Disease: pheochromocytoma/paraganglioma syndrome 1
A paraganglioma characterized by the development of neuroendocrine tumors, usually in adulthood that has material_basis_in heterozygous mutation in the SDHD gene.
Identifier: DOID:0061216
Synonyms: familial paragangliomas, 1; Paragangliomas 1; Paragangliomas, Familial Nonchromaffin, 1; PGL1; PPGL1
Parent terms: is a Hereditary Paraganglioma-Pheochromocytoma Syndromes
